Disease: osteoglophonic dysplasia
Species: Drosophila melanogaster
Database: Alliance of Genome Resources disease annotations
Description: An osteochondrodysplasia characterized by rhizomelic dwarfism, craniosynostosis, prominent supraorbital ridge, depressed nasal bridge, nonossifying bone lesions, and multiple unerupted teeth that has material basis in heterozygous missense mutation in the FGFR1 gene on chromosome 8p11.23.
Identifier: DOID:0111532
Synonyms: Fairbank-Keats syndrome; OGD; osteoglophonic dwarfism
Parent terms: is a autosomal dominant disease; is a osteochondrodysplasia
Evidence codes: IEA electronic annotation

Associated genes (2):
- htl (heartless): implicated via orthology, IEA based on FGFR1 (Hsa)
- btl (breathless): implicated via orthology, IEA based on FGFR1 (Hsa)
